UDP-xylose transmembrane transporter activity (GO:0005464)
Homo sapiens, miEAA, GO Annotations indirect mature

microRNAs (24):
- hsa-miR-6773-3p
- hsa-miR-192-5p
- hsa-miR-4796-5p
- hsa-miR-8055
- hsa-miR-3664-5p
- hsa-miR-329-3p
- hsa-miR-362-3p
- hsa-miR-6844
- hsa-miR-1304-3p
- hsa-miR-215-3p
- hsa-miR-181a-5p
- hsa-miR-1295b-3p
- hsa-miR-4639-3p
- hsa-miR-6794-3p
- hsa-miR-6879-3p
- hsa-miR-215-5p
- hsa-miR-5007-5p
- hsa-miR-375-3p
- hsa-miR-3941
- hsa-miR-129-5p
- hsa-miR-182-3p
- hsa-miR-500b-3p
- hsa-miR-26a-5p
- hsa-miR-744-5p
